# seminal vesicle morphogenesis

Organism: Mus musculus
Source: Gene Ontology annotations
Aspect: biological process
Evidence codes: IMP mutant phenotype

The process in which the anatomical structures of a seminal vesicle are generated and organized.

Genes annotated directly (1):
- Id4 (inhibitor of DNA binding 4): acts upstream of or within, IMP PMID:23786676

Identifier: GO:0061682
Parent terms: is a gland morphogenesis; part of seminal vesicle development
